Organism: Homo sapiens
Source: Enrichr library Rummagene transcription factors
Set type: gene sets mined from supplementary tables of open-access papers
Resource: https://rummagene.com/

Genes (44):
SYT12, TTPA, PLCH1, FKBP5, CHAC1, BICDL1, ADAM8, ATP10D, F10, FOXO3, TPST1, TMEM37, LGI2, RFLNA, PGF, TMEM278, COCH, TULP1, LHFPL5, MSC, RASD1, LRP11, CD36, BDKRB2, IL4I1,
TNIP3, ABCA9, DMBT1, STC2, ARHGAP12, CMBL, GADD45G, PDK4, NFIL3, RB1, VWA1, TNFSF4, MT3, DIO2, AFF1, KCNK4, NSMF, EDN2, DPEP2

Gene list: PMC6117931-12864 2018 5033 MOESM3 ESM.xlsx-Br Thermoneutral LPS-Gene Symbol IRF6
Study: PMC6117931
